Set: mansoni
Species: Homo sapiens
Database: Harmonizome dataset GeneRIF Biological Term Annotations
Set type: biological term
Association: gene-biological term associations from literature-supported statements describing functions of genes
Measurement: association by literature curation

Genes (20):
APOC3, BCL2, CCL2, CCL3, CCN2, CD209, HLA-DQB1, ICAM1, IFNG, IFNGR1, IL10, IL13, IL4, IL5, MAPK14, MYC, TGFB1, TLR2, TNF, TP53
